# forelimb digit 1 phalanx pre-cartilage condensation

Organism: Mus musculus
Source: Alliance of Genome Resources curated wild-type expression
Aspect: anatomical structure

Genes expressed here (2):
- Gli1 (GLI-Kruppel family member GLI1): (TS21, RNA in situ) PMID:9152005
- Sox9 (SRY (sex determining region Y)-box 9): (TS21, RNA in situ) PMID:20034107

Identifier: EMAPA:17715
Parent terms: is a forelimb phalanx pre-cartilage condensation; part of forelimb digit 1 mesenchyme
